# Z4.a

Organism: Caenorhabditis elegans
Source: Alliance of Genome Resources curated wild-type expression

cell, anterior descendent of Z4.

Genes expressed here (3):
- lin-26 (Transcription factor lin-26): (Nematoda Life Stage, immunohistochemistry) PMID:9671593
- nhr-25 (Nuclear hormone receptor family member nhr-25): (Nematoda Life Stage, immunohistochemistry) PMID:16890160
- pop-1 (Protein pop-1): (Nematoda Life Stage, in situ reporter) PMID:25569233

Identifier: WBbt:0007025
Parent terms: is a post-embryonic cell
